Cephalophus silvicultor: curated Gene Ontology annotations
Source: UniProt-GOA
Evidence codes: ISS sequence or structural similarity

mitochondrial inner membrane (cellular component, GO:0005743)
- MT-CYB (Cytochrome b): located in, ISS
